Organism: Homo sapiens
Source: GenCC gene-disease validity submissions

Genes (1):
- DNAJB4 (DnaJ heat shock protein family (Hsp40) member B4): supportive (autosomal dominant, Orphanet) PMID:39468638

Disease: asymetric thumb-handgrip weakness-distal myopathy
Identifier: MONDO:0979361
